Organism: Canis lupus familiaris
Source: Gene Ontology annotations
Aspect: molecular function
Evidence codes: IEA electronic annotation

Genes annotated directly: enables, IEA (5):
ITGA9, ITGB1, MADCAM1, SVEP1, EMILIN1

GO term: integrin binding involved in cell-matrix adhesion
Any integrin binding that occurs as part of the process of cell-matrix adhesion.
Identifier: GO:0098640
Parent terms: is a integrin binding; is a cell-matrix adhesion mediator activity
